GO term: disaccharide catabolic process
Species: Macaca mulatta
Database: Gene Ontology annotations
Description: The chemical reactions and pathways resulting in the breakdown of disaccharides, sugars composed of two monosaccharide units.
Identifier: GO:0046352
Synonyms: disaccharide breakdown; disaccharide catabolism; disaccharide degradation
Parent terms: is a disaccharide metabolic process; is a oligosaccharide catabolic process
Child terms with annotated genes: maltose catabolic process (1); sucrose catabolic process (1); lactose catabolic process (1); trehalose catabolic process (1); cellobiose catabolic process (1)
Aspect: biological process
Evidence codes: IEA electronic annotation

Genes annotated directly (3):
- SI (sucrase-isomaltase): involved in, IEA
- MGAM2 (maltase-glucoamylase 2 (putative)): involved in, IEA
- MGAM (maltase-glucoamylase): involved in, IEA

Further genes annotated to more specific terms (2):
- LCT (lactase)
- TREH (trehalase)
